Gene group: Deubiquitinases (DUB)
Species: Drosophila melanogaster
Database: FlyBase gene groups
Identifier: FBgg0000165
Parent terms: subgroup of Ubiquitin-like protein peptidases (ULPP)
Child terms with annotated genes: Serine-type otu deubiquitinases (OTU-DUB-S) (2); Cysteine-type deubiquitinases (CYS-DUB) (36); Jamm deubiquitinases (JAMM-DUB) (6)

Serine-type otu deubiquitinases (OTU-DUB-S) (2):
- CG3251 (uncharacterized protein)
- otu (ovarian tumor)

Cysteine-type deubiquitinases (CYS-DUB) (36):
- DUBAI (Deubiquitinating apoptotic inhibitor)
- CG42529 (uncharacterized protein)
- scny (scrawny)
- Usp2 (Ubiquitin specific protease 2)
- Usp8 (Ubiquitin specific protease 8)
- Yod1 (Yod1 deubiquitinase)
- Uch-L5 (Ubiquitin carboxy-terminal hydrolase L5)
- CG12231 (uncharacterized protein)
- CG4968 (uncharacterized protein)
- Uch (Ubiquitin carboxy-terminal hydrolase)
- faf (fat facets)
- CYLD (Cylindromatosis)
- Usp47 (Ubiquitin specific protease 47)
- Usp5 (Ubiquitin specific protease 5)
- Usp20-33 (Ubiquitin specific protease 20/33)
- CG14142 (uncharacterized protein)
- Uch-L5R (Uch-L5-related)
- Usp1 (Ubiquitin specific protease 1)
- caly (calypso)
- Usp15-31 (Ubiquitin specific protease 15/31)
- Usp7 (Ubiquitin-specific protease 7)
- Duba (Deubiquitinating enzyme A)
- Usp30 (Ubiquitin specific protease 30)
- Usp16-45 (Ubiquitin specific protease 16/45)
- not (non-stop)
- trbd (trabid)
- puf (puffyeye)
- Josd (Josephin domain containing)
- Vtld (Viral tegument-like deubiquitinase)
- CG7222 (uncharacterized protein)
- CG7332 (uncharacterized protein)
- CG7857 (uncharacterized protein)
- Usp14 (Ubiquitin specific protease 14)
- Usp32 (Ubiquitin specific protease 32)
- Usp10 (Ubiquitin specific protease 10)
- Usp12-46 (Ubiquitin-specific protease 12/46)

Jamm deubiquitinases (JAMM-DUB) (6):
- CG2224 (uncharacterized protein)
- CG4751 (uncharacterized protein)
- eIF3f1 (eukaryotic translation initiation factor 3 subunit f1)
- eIF3f2 (eukaryotic translation initiation factor 3 subunit f2)
- eIF3h (eukaryotic translation initiation factor 3 subunit h)
- Rpn11 (Regulatory particle non-ATPase 11)
